hsa-miR-577
Homo sapiens, Harmonizome dataset MiRTarBase microRNA Targets

microRNA 577. microRNAs (miRNAs) are short (20-24 nt) non-coding RNAs that are involved in post-transcriptional regulation of gene expression in multicellular organisms by affecting both the stability and translation of mRNAs. miRNAs are transcribed by RNA polymerase II as part of capped and polyadenylated primary transcripts (pri-miRNAs) that can be either protein-coding or non-coding. The primary transcript is cleaved by the Drosha ribonuclease III enzyme to produce an approximately 70-nt stem-loop precursor miRNA (pre-miRNA), which is further cleaved by the cytoplasmic Dicer ribonuclease to generate the mature miRNA and antisense miRNA star (miRNA*) products. The mature miRNA is incorporated into a RNA-induced silencing complex (RISC), which recognizes target mRNAs through imperfect base pairing with the miRNA and most commonly results in translational inhibition or destabilization of the target mRNA. The RefSeq represents the predicted microRNA stem-loop. [provided by RefSeq, Sep 2009] (NCBI Entrez Gene Database, 693162)

Link: http://mirtarbase.mbc.nctu.edu.tw/php/detail.php?mirtid=MIRT040514
Set type: microRNA
Association: target gene-microRNA associations from low-throughput or high-throughput microRNA targeting studies
Measurement: association by data aggregation

Genes (3):
- NHSL2 (NHS like 2)
- TWSG1 (twisted gastrulation BMP signaling modulator 1)
- IGSF1 (immunoglobulin superfamily member 1)
